Organism: Mus musculus
Source: MSigDB 2026.2.Mm, GO biological process

Members (5):
Ddr2, Mrtfa, Dicer1, Myb, Pdgfb

Set: GOBP_POSITIVE_REGULATION_OF_HEPATIC_STELLATE_CELL_PROLIFERATION
positive regulation of hepatic stellate cell proliferation
Exact source: GO:1904899
